Organism: Mus musculus
Source: Mouse Genome Informatics, Mammalian Phenotype annotations of single-gene genotypes

Genes whose perturbation gives this phenotype (4):
- Ophn1 (oligophrenin 1): Ophn1<tm1Bill>/Y PMID:17728457
- Hydin (HYDIN, axonemal central pair apparatus protein): Hydin<hy3>/Hydin<hy3> PMID:4784576
- Nr2e1 (nuclear receptor subfamily 2, group E, member 1): Nr2e1<frc>/Nr2e1<frc> PMID:11997145
- Ppt1 (palmitoyl-protein thioesterase 1): Ppt1<tm1Hof>/Ppt1<tm1Hof> PMID:11717424

Further genes annotated to more specific terms (129):
- 4930579F01Rik (RIKEN cDNA 4930579F01 gene)
- Abl2 (ABL proto-oncogene 2, non-receptor tyrosine kinase)
- Adora2a (adenosine A2a receptor)
- Apba2 (amyloid beta precursor protein binding family A member 2)
- Arhgap32 (Rho GTPase activating protein 32)
- Arhgef11 (Rho guanine nucleotide exchange factor 11)
- Arx (aristaless related homeobox)
- Avpr1b (arginine vasopressin receptor 1B)
- Bbs1 (Bardet-Biedl syndrome 1)
- Bbs2 (Bardet-Biedl syndrome 2)
- Bbs4 (Bardet-Biedl syndrome 4)
- Bdnf (brain derived neurotrophic factor)
- Bpifc (BPI fold containing family C)
- Brms1l (breast cancer metastasis-suppressor 1-like)
- Cacna1b (calcium channel, voltage-dependent, N type, alpha 1B subunit)
- Cacna2d3 (calcium channel, voltage-dependent, alpha2/delta subunit 3)
- Cacng8 (calcium channel, voltage-dependent, gamma subunit 8)
- Camk2a (calcium/calmodulin-dependent protein kinase II alpha)
- Cdh2 (cadherin 2)
- Chst1 (carbohydrate sulfotransferase 1)
- Chst3 (carbohydrate sulfotransferase 3)
- ci (circler)
- Ciz1 (CDKN1A interacting zinc finger protein 1)
- Clic5 (chloride intracellular channel 5)
- Clu (clusterin)
- Cnr1 (cannabinoid receptor 1)
- Comt (catechol-O-methyltransferase)
- Crebbp (CREB binding protein)
- Crtc1 (CREB regulated transcription coactivator 1)
- Cyp19a1 (cytochrome P450, family 19, subfamily a, polypeptide 1)
- Dcaf12 (DDB1 and CUL4 associated factor 12)
- Dlgap2 (DLG associated protein 2)
- Drd2 (dopamine receptor D2)
- Dst (dystonin)
- Dyrk1a (dual-specificity tyrosine phosphorylation regulated kinase 1a)
- Egr1 (early growth response 1)
- En2 (engrailed 2)
- Esr1 (estrogen receptor 1 (alpha))
- Esr2 (estrogen receptor 2 (beta))
- Fev (FEV transcription factor, ETS family member)
- Fmr1 (fragile X messenger ribonucleoprotein 1)
- Fnbp1 (formin binding protein 1)
- Foxo1 (forkhead box O1)
- Frmd6 (FERM domain containing 6)
- Gad2 (glutamic acid decarboxylase 2)
- Gcnt4 (glucosaminyl (N-acetyl) transferase 4, core 2 (beta-1,6-N-acetylglucosaminyltransferase))
- Gdi1 (GDP dissociation inhibitor 1)
- Gena135
- Gipr (gastric inhibitory polypeptide receptor)
- Gng8 (guanine nucleotide binding protein (G protein), gamma 8)
- Gprasp2 (G protein-coupled receptor associated sorting protein 2)
- Gria1 (glutamate receptor, ionotropic, AMPA1 (alpha 1))
- Grin1 (glutamate receptor, ionotropic, NMDA1 (zeta 1))
- Grn (granulin)
- Gtf2ird1 (general transcription factor II I repeat domain-containing 1)
- Hdac4 (histone deacetylase 4)
- Hnmt (histamine N-methyltransferase)
- Htr1b (5-hydroxytryptamine (serotonin) receptor 1B)
- Htt (huntingtin)
- hy1 (hydrocephalus 1)
- Igf2bp1 (insulin-like growth factor 2 mRNA binding protein 1)
- Il6 (interleukin 6)
- Ino80 (INO80 complex subunit)
- Insig1 (insulin induced gene 1)
- Ints3 (integrator complex subunit 3)
- Kdm5c (lysine demethylase 5C)
- Kirrel3 (kirre like nephrin family adhesion molecule 3)
- Lama2 (laminin, alpha 2)
- Lcorl (ligand dependent nuclear receptor corepressor-like)
- Lgals3 (lectin, galactose binding, soluble 3)
- Lrrc7 (leucine rich repeat containing 7)
- Lsamp (limbic system-associated membrane protein)
- Mag (myelin-associated glycoprotein)
- Maoa (monoamine oxidase A)
- Map6 (microtubule-associated protein 6)
- Mc5r (melanocortin 5 receptor)
- Mkks (McKusick-Kaufman syndrome)
- Myt1l (myelin transcription factor 1-like)
- Ndufs4 (NADH:ubiquinone oxidoreductase core subunit S4)
- Nlgn1 (neuroligin 1)
- Nlgn4l (neuroligin 4-like)
- Nos1 (nitric oxide synthase 1, neuronal)
- Npy1r (neuropeptide Y receptor Y1)
- Npy4r (neuropeptide Y receptor Y4)
- Nt5e (5' nucleotidase, ecto)
- nv (Nijmegen waltzer)
- Oxt (oxytocin)
- Oxtr (oxytocin receptor)
- Pomc (pro-opiomelanocortin-alpha)
- Ptchd1 (patched domain containing 1)
- Pten (phosphatase and tensin homolog)
- Ptger1 (prostaglandin E receptor 1 (subtype EP1))
- Ptgs2 (prostaglandin-endoperoxide synthase 2)
- Rap1gap2 (RAP1 GTPase activating protein 2)
- Recql4 (RecQ protein-like 4)
- Rgs2 (regulator of G-protein signaling 2)
- Rgs4 (regulator of G-protein signaling 4)
- Rorb (RAR-related orphan receptor beta)
- Rtl3 (retrotransposon Gag like 3)
- Rtl4 (retrotransposon Gag like 4)
- Secisbp2l (SECIS binding protein 2-like)
- Sesn1 (sestrin 1)
- Shank3 (SH3 and multiple ankyrin repeat domains 3)
- Slc36a2 (solute carrier family 36 (proton/amino acid symporter), member 2)
- Slitrk4 (SLIT and NTRK-like family, member 4)
- Sox14 (SRY (sex determining region Y)-box 14)
- Syn1 (synapsin I)
- Syn2 (synapsin II)
- Syn3 (synapsin III)
- Tacr1 (tachykinin receptor 1)
- Thsd4 (thrombospondin, type I, domain containing 4)
- Tmc4 (transmembrane channel-like gene family 4)
- Tmie (transmembrane inner ear)
- Tomt (transmembrane O-methyltransferase)
- Tpgs1 (tubulin polyglutamylase complex subunit 1)
- Tph2 (tryptophan hydroxylase 2)
- Trappc9 (trafficking protein particle complex 9)
- Trp73 (transformation related protein 73)
- Trpc2 (transient receptor potential cation channel, subfamily C, member 2)
- Tsn (translin)
- Tspyl1 (testis-specific protein, Y-encoded-like 1)
- Tspyl4 (TSPY-like 4)
- Vapb (vesicle-associated membrane protein, associated protein B and C)
- vc (vacillans)
- Vmn2r53 (vomeronasal 2, receptor 53)
- Vmn2r65 (vomeronasal 2, receptor 65)
- Zeb1 (zinc finger E-box binding homeobox 1)
- Zic2 (zinc finger protein of the cerebellum 2)
- Zswim6 (zinc finger SWIM-type containing 6)

Phenotype: abnormal aggression-related behavior
domineering, assaultive or forceful physical action
Identifier: MP:0002061
Synonyms: abnormal aggression-related behaviour; hostility related behavior; hostility related behaviour; neurological/behavioral: aggression; neurological/behavioural: aggression
Parent terms: is a abnormal emotion/affect behavior
Child terms with annotated genes: increased aggression (79); decreased aggression (57)
